Organism: Homo sapiens
Source: ChIP-Atlas target genes
Method: ChIP-seq peaks within 1 kb of the transcription start site, averaged over public experiments; at most 1,000 genes are listed

Genes ranked by mean peak score (1000):
KIF1C INCA1 REEP4 SNX15 EFCAB14 CELSR2 GCDH INAFM2 RWDD3 HOXB13 PITPNA ERRFI1 OLIG1 ZNF567 PCMTD2 HYAL2 ZNF687 GAPDH HECTD2 PRKAR1A RMC1 PISD ASH2L GLO1 EXD1
CHP1 ETHE1 DDX47 KNDC1 DNM1L MPP2 TMEM147 RPL31 HOOK2 RCAN1 EN2 SFN HROB CHD1L PMVK ANXA2R STK35 EPB41L5 SNUPN FBRS AKAP11 NAV2 VASP HSP90AB1 RBAK-RBAKDN
RBAK WDR81 FAM234B RNF14 FUT1 GMEB1 CCDC9 GOLPH3 CAMK2B KBTBD8 SOCS2 SURF4 FAM89B STAT6 GBA1 SEMA6C MGAT1 XRCC6 DESI1 PAPOLA RPH3AL ENDOG MRTFA RIPOR3 DELE1
ZFP30 TNS1 PAK4 ABCD3 CUL9 FJX1 FUNDC1 CRELD1 MECR CHRFAM7A SPRTN EXOC8 PTER TAF6 CNPY4 ZNF44 EXOC7 TCEAL9 GOLGA3 POU3F1 SHKBP1 CASC3 HIVEP3 ULK2 CDK7
LSR QRICH1 ELOVL7 GGCT SEMA6A ERICH6 SLC35A3 CUL7 CBX6 HOXD8 CDIP1 MED13 IRAK1BP1 KLF9 GGA1 SHLD2 GLUD1 RNF227 TCAF2 SNRNP35 DYRK1B MAP1S ODF2 PTPRZ1 ZNF230
SENP3 ZSWIM2 WNT2B NEU3 IFRD1 ROBO1 MAP2K1 NACC2 EXOC5 AP5M1 RNF6 ERCC5 PEX5 CFL2 CELSR3 NCOA7 SLC6A1 FOXQ1 ZNF420 SH3GLB1 PGK1 KATNIP GTF3C1 ZNF692 DYNLT4
BTBD19 HNRNPUL1 DLG1 DRC8 ZNF589 MEF2D SNRNP70 CUL3 LRFN3 PFKFB4 MYL6 PPP1R16A FAM86B1 SENP8 MYO9A LRIG2 MXD3 CORO1C MRPL34 GUK1 RAD51B LHX9 CPD PIAS4 TMEM51
STRN3 LMBR1L AP4S1 DYNC1I2 B9D1 MICOS13 HSD11B1L CYRIB TEX2 TBCD FAM86B2 FGF1 OSMR MNT TTLL12 BCL2L2-PABPN1 BCL2L2 SLC45A1 ANXA2 CDK20 REEP6 PCSK4 TMEM230 UBALD2 KAT7
RAB11FIP1 ATP2B4 WASF2 MAFB AKAP10 AXL C5orf15 STEAP1 CNNM4 UBA52 DMXL2 MPZL1 BCL2L12 TTC23 PIK3R4 PNPLA6 SOX8 LMF1 PTPRG PDE6D COPS7B EFR3B GPR153 SMG7 CCNI
PAXBP1 STUB1 C8orf76 LSM1 BAG4 CSTF2T ZNF703 PARM1 CPSF6 DERL1 ADPRHL1 SPTBN5 MAP2K3 TMEM87A TM2D1 GANC POGLUT3 MORN4 GFRA1 ZDBF2 WIPF2 TNKS2 PARD3B DNAJC5 SIK3
EIF1AD BANF1 LMCD1 CLOCK CKAP5 S100A2 IER5 HOXA13 CCSAP UTP23 LMNA EFEMP2 PEX39 POLR2J3 CEP162 KCNK1 LRIG1 COQ8A BRWD1 DRAM2 CEPT1 KCP NCSTN IFRD2 COPA
PPP5D1P CALM3 NOLC1 GRHL3 ANTXR2 P4HTM NDE1 MARF1 ZNF790 RXRA ETV4 FAM20C CCSER2 FMNL3 RRAS PLAAT3 LGALS1 ZNF862 TESK1 SUN2 PPP1R13L POLR1G FXR2 CTDP1 CRABP2
RFXANK DDT BORCS8 ZMPSTE24 SPDYE14 SPDYE10 NKX2-2 HOXB4 BNC1 CDKL5 WBP4 TMEM63B MRPL14 KAT5 ELF1 INIP TRIM37 CHPF RBMXL1 KYAT3 MACROD1 NUDT19 TGFBR3 ZBTB22 PAX6
NTNG2 TIMM8A ACSS2 SEH1L PTTG1IP THAP9 SPAG7 SEC31A NME1-NME2 NME1 FGFR4 DISC1 CNPY3 STK40 RASL11A SHISA5 MOB3A IZUMO4 SLC16A6 ARSG PSEN2 ZNF628 GHDC TYW1 SBDS
EXOSC9 AKT3 ETV6 SSNA1 ITPRIP ANAPC2 SLC25A1 ZNF383 TSC2 NTHL1 HACL2 CNIH3 UQCRC2 LMO2 SUFU ACTR1A IQCN DLG3 RASSF8 RAVER2 USP36 NHEJ1 NDUFS7 HFM1 YEATS4
TOR3A ATXN7L2 GTF3C5 ZNF608 LARP4 FZD9 VSIR ZNF564 TASOR APOBEC3D TMEM18 FAXDC2 PHETA1 DEGS2 LINS1 ASB7 SGMS1 USPL1 HMGB1 C1orf53 NBPF1 SLIT3 HDAC2 GCC1 MLLT11
MAPKAPK3 GCHFR FBXO44 FBXO2 CISH CDC42SE1 NIBAN2 LIG4 ABHD13 TMEM9 C12orf57 TMEM39B TMEM186 PMM2 NUF2 ACOX3 SRSF1 PPP2R5E DSTYK CNOT6 NRXN2 ZBED3 UVSSA HNRNPF DDTL
ELP5 CTDNEP1 SLC25A23 KDELR2 ZNF233 CCNB1 LIN7B CYREN TBC1D19 ZNF829 ZNF568 RACGAP1 STX16 RBP7 HEXA AGK NFATC2 NDUFS8 OXGR1 RHBDD1 SOX5 MICAL2 USP35 KCTD21 LNPEP
SREK1 APOBEC3G ZNF544 TRIM44 C1orf21 SPEF2 NCKIPSD FNIP1 SERTAD3 PARP2 DHDDS B4GALT1 TMA16 SLC4A11 EIF4A3 CTDSP1 TMEM63A NEXN TCF12 ZBTB8A SP2 MAGT1 L3HYPDH JKAMP ITGB3BP
EFCAB7 ROMO1 NFS1 GNB2 AIG1 RILP RAB11A MTUS1 CUL5 DNAJB1 CABIN1 PTPN1 GOLGA7 SHBG APOBEC3F MZT2A DHX40 TSHZ2 CPLANE2 GMPPA TYW1B NOP16 HIGD2A CACNB4 SYT5
KCTD11 DMPK PDE7A ZNF527 MTF2 ZNF823 CKAP2L ITGA3 ING2 FAM20B CYBRD1 CCDC33 ZMYM2 TBX20 CC2D1B SELENOW ISYNA1 RPL37 CLK2 TUBA1B TRIP4 PTMA GAREM2 ARHGEF12 SMAP2
NFATC4 MEN1 ZNF691 ZNF322 ALDH16A1 YBX1 RBFOX2 MRPS31 ATAT1 SPAG8 BRIX1 WDR36 ZNF335 IKBKB RPLP0 CITED1 BDKRB2 SF3B6 PAN3 FAM228B DNAH2 ST6GALNAC3 MIB2 UBE2Q2 SH3RF2
PAFAH2 ATP6AP1 THNSL1 FAM174B CLIC4 SELENOH RABGGTA HBQ1 ZNF500 ARFGEF2 RBM27 NRL SLC68A1 ERAP1 DCAF11 LCOR COX20 ZSCAN29 TUBGCP4 PDE2A BCL9 TMED1 JAK2 NOL12 SIN3A
DDX41 ATP1A3 GIPC1 ZNF584 ATP8A1 SPAG5 CEP112 SZRD1 NAPA EPHX4 CYP20A1 DEPDC1B RFX1 CPM ACTR1B B4GALNT4 OAZ2 DPH6 SMARCD2 SPHK1 ZNF394 G3BP1 PMP22 CCDC124 TMX2
RBM42 MED19 RIT1 GPR137 SLC24A1 INTS14 NDUFB3 HYCC2 LMOD1 PHKA1 ZNF571 ZNF540 ZIC2 TXLNB ADAR PARPBP NUP37 GABPB2 TC2N MKLN1 KCTD5 BAG6 C12orf75 SMU1 SLAIN2
CDK5RAP1 ELAVL2 VPS13B THBS1 SMG8 POLD2 ZNF580 AMZ2 ECE1 CATSPERG RCBTB2 RBM15B PLBD2 CDK5RAP3 CAPNS1 CADM4 RABGAP1L GPR158 TMEM222 HBP1 ZNF76 TYSND1 CIMIP5 AGPAT5 VGLL2
SF3A3 KCTD15 UBAP2 SLC9D1 DIAPH3 DCUN1D2 ANKRD13B CCDC97 MYCL SLC25A10 LMBR1 MYG1 KCNA1 GPR108 ZNF654 CGGBP1 FOXD2 BCR RSPH4A KDM5C EIF2D PPT1 MED23 VAPA ADPGK
TIGD6 HMGXB3 KDM3A ARHGEF1 TTF2 LGI4 GPX1 SSTR5 SPG7 PFDN4 AJM1 ABCC6 LIMA1 CCDC8 ZNF529 COPS7A C15orf61 SUDS3 SIRT4 PLK3 OBSL1 NMT1 INHA DCAKD FBXO46
XKR8 TSEN54 SMIM12 PPP1R3B ATOH7 LRP6 AP3S2 WASHC3 TCF3 SSBP1 PDK2 SNX11 PPIP5K2 IRF5 GIN1 BMPR1A ADRA1A VPS35L STAT3 HERPUD2 EGLN1 SERTM1 MYH7B GSS FGF12
MSL2 PDCL INTS5 ERAL1 DCAF7 ZNF792 NOC2L KICS2 ZNF526 WDTC1 SCARB1 DIMT1 DEDD2 RBBP5 NRBP1 ETNPPL TNRC6B SNU13 LRRC8B GAS2L1 PUS7L IRAK4 ZNF382 SYS1 PIP4K2B
TBC1D4 NDUFS3 KBTBD4 ZFP69 UNG ADGRE5 ZCCHC24 UBASH3B TSPAN3 GSTA4 ZNF562 OSGIN1 CBX4 MAP3K13 SLC16A11 DNAJA2 CDKN1C SPECC1 PCNX2 NYNRIN NDUFA2 IK BMP1 DRG2 DPY19L1
TSPAN15 CSHL1 TOR1AIP1 SFXN5 MAP2K2 RALY DYNLT2 RBX1 H4C8 ERMARD SLC2A12 EDEM1 TEX19 SETD5 SNAP47 REXO1 JMJD4 GSPT1 RNPS1 DMAP1 ZNF442 MFAP4 CHGA TBKBP1 PLD3
C19orf47 DBP ZNF566 NCOA3 DVL1 LARP1 ANP32E SPOP SPACA6 FBXO27 PPP4R3A NUCLEOLIN CRLF3 CPLANE1 PRDM2 CAMTA1 SYVN1 MECOM PKNOX1 TRMU NAGK ACP6 NR3C2 NOL8 CENPP
PIK3CD DCP1A NAP1L4 ZKSCAN2 SOX4 SERPINB6 TMEM184B SH3GL2 ZNF302 ZDHHC17 PLAT VMA12 SEPHS1 POLDIP2 GDF5 CHMP2A ATP8B3 TMX4 KLHL32 RPS15A PSD PAFAH1B1 FBXO17 FASTKD2 SLC25A45
ZFP64 ITFG2 FAM13C CDC25A NATD1 GNAL UBE2D2 HBS1L CCN1 ABCC10 SKIC2 NOTCH2NLC NELFE NAA80 HYAL3 CREM CATSPERE SEMA6D KLHL24 PROX1 PRPF3 HSPA12A ENTPD4 ENO4 SEC13
SUMF1 REXO4 RBL1 SRSF2 SLC35E2B MFSD11 RASGEF1B USF3 SNAPC5 LURAP1 RAD23B ZNF709 LRFN2 GTF3C2 KCNK5 DDX42 CCDC47 PRKD2 NCKAP1 ZCWPW1 TRAF5 PPRC1 MEPCE FRA10AC1 ABHD2
TEFM MGMT LRFN1 APOLD1 RPP40 OTULIN CYTH1 TMEM179 TMEM248 THTPA RABEP2 ZNF260 INPP5A ARHGAP24 ABL1 WASHC2A PIK3R3 EEF1AKMT4-ECE2 EEF1AKMT4 ALG3 TMEM259 MRPL21 IGHMBP2 DNAJC28 SRFBP1
KAT6A NFKBIL1 CXCR4 AURKAIP1 ATP6V1G2 SARM1 TMT1A RESF1 LUC7L3 FEZ1 KDM4C FAM174C SFXN2 ARL3 NPTX1 NAA30 ARHGAP28 SLC22A4 POLR3G MBLAC2 GGNBP2 ACTR2 TGFB3 PTGER4 RNF220
PRKCE KDM5A GSN GLS2 FYN CCDC77 BMS1 ZNF292 WNT10A SCAPER PCIF1 ITGA6 MISO1 WIF1 CCDC174 C1R TRIM2 INF2 TOP6BL ZNF425 ZNF398 MTCP1 CMC4 BRCC3 ZNF181
RPL27 MMP28 CDK19 PLPP1 TIMM17B SYNCRIP SRCAP PQBP1 LOC730183 FSD1L ZNF672 ZNF536 RSPRY1 PSME3IP1 ARID1A ARHGAP12 UTP3 SYNDIG1 EGR1 ARID5B STX18 SLC25A16 RFT1 COQ8B ATAD2

Factor: ZFP69B (ZFP69 zinc finger protein B)
